Gene set: METARAMINOL
Species: Homo sapiens
Database: Harmonizome dataset DGIdb Drug Targets 2026
Link: https://dgidb.org/results?searchType=drug&searchTerms=METARAMINOL
Set type: drug
Association: protein-drug associations by data aggregation and curation
Measurement: association by data aggregation

Genes (7):
ADRA1A, CYP2C9, DRD2, CYP2C19, CYP1A2, CYP2D6, CYP3A4
